# ureteric bud development

Organism: Macaca mulatta
Source: Gene Ontology annotations
Aspect: biological process
Evidence codes: IEA electronic annotation

The process whose specific outcome is the progression of the ureteric bud over time, from its formation to the mature structure.

Genes annotated directly: involved in, IEA (16):
ARG2, BMP7, BMPER, CER1, CRLF1, EPCAM, OSR1, SFRP1, SLIT2, SMAD1, SMAD2, SMAD3, SMAD5, SMAD6, SMAD7, TGFB1

Further genes annotated to more specific terms (22):
FGF1, LOC114673061, PAX8, GATA3, LHX1, HS3ST3A1, PAX2, HES1, GPC3, FGF2, CALB1, WNT11, FOXJ1, SOX9, GREM1, NOG, PKD2, KIF26B, WT1, BMP2, BMP4, FOXD1

Identifier: GO:0001657
Parent terms: is a mesonephric tubule development
Child terms with annotated genes: metanephric part of ureteric bud development (3); ureteric bud morphogenesis (18); mesenchymal cell proliferation involved in ureteric bud development (2)
